TG(20:2n6/18:4(6Z,9Z,12Z,15Z)/20:3n6)
Homo sapiens, Harmonizome dataset HMDB Metabolites of Enzymes

Link: http://www.hmdb.ca/metabolites/HMDB53577
Set type: metabolite
Association: protein-metabolite associations by manual literature curation
Measurement: association by literature curation

Genes (34):
APOB, LIPC, MTTP, MOGAT3, LIPG, PNLIP, CD36, LIPA, PNLIPRP1, APOE, DGAT2, APOA4, LPL, PNLIPRP2, SLC27A1, APOC3, CPT1A, MOGAT1, CEL, PNPLA3, MGLL, DGAT1, PNPLA4, CETP, CPT2,
APOA5, PLB1, MOGAT2, CES1, CPT1B, LIPE, P4HB, LIPF, APOA1
